Disease: Perlman syndrome
Species: Homo sapiens
Database: Alliance of Genome Resources disease annotations
Description: A syndrome characterized by polyhydramnios with neonatal macrosomia, nephromegaly, distinctive facial appearance, renal dysplasia, nephroblastomatosis, and predisposition to Wilms tumor. It shows similarities to Beckwith-Wiedemann syndrome.
Identifier: DOID:0060476
Synonyms: DIS3L2-RELATED CONDITION; nephroblastomatosis, fetal ascites, macrosomia and Wilms tumor; nephroblastomatosis - fetal ascites - macrosomia - Wilms tumor; PRLMNS; renal hamartomas, nephroblastomatosis, and fetal gigantism
Parent terms: is a nephroblastoma; is a syndrome; is a Fetal Macrosomia
Evidence codes: IAGP association of genotype and phenotype; IEA electronic annotation

Associated genes (1):
- DIS3L2 (DIS3 like 3'-5' exoribonuclease 2): implicated, IAGP | implicated via orthology, IEA based on Dis3l2 (Dme), Dis3l2 (Mmu)
